# PMC8408228-41598 2021 96870 MOESM5 ESM.xlsx-CPSS2 0 - T3 up-Gene Symbol

Organism: Homo sapiens
Source: Enrichr library Rummagene signatures
Set type: gene sets mined from supplementary tables of open-access papers
Resource: https://rummagene.com/

Labelled up (329):
CPEB3, CAMTA1, EPHA5, MAP7D1, UBP1, TBL1XR1, PSIP1, RNF166, CYTH2, AKAP6, TADA2B, MYLIP, FBXL3, FAM135A, PCDH9, RORA, SFPQ, SCML2, E2F5, STRBP, UHRF2, OGN, SEC63, ARHGAP5, PKN2,
MAP3K14, DNAJC3, DNM1L, CREBL2, USP37, HERC1, RPS6KA3, PHIP, RIC8B, ANKRA2, PITX2, REV1, HIVEP2, KCNAB1, FOXA2, PLEKHA1, CLCN3, NTF3, IQGAP3, RAP1GDS1, ADAMTS1, SORBS2, ERLIN1, OSGIN2, TAF5,
CASKIN1, STK4, RALGPS2, ADD3, MDM4, TFDP1, USP3, SVOP, ZFP69, SPART, SLC6A1, RFX3, NUMBL, HNRNPA3, PNISR, SIDT2, CDH12, IGDCC4, SLC4A10, HP1BP3, KRIT1, TENT5A, AGTR1, PYHIN1, AHCYL2,
GLCCI1, ASXL2, CCP110, GPR22, ZNF652, SCAMP1, GULP1, SCG2, MAGOH, SPDYA, F2RL2, TAB2, PDE4D, MPP2, ZIC3, ADGRG2, ATP8B2, CACUL1, RREB1, STK10, YTHDF1, APPBP2, UBE2R2, NAA50, ARL15,
TGFBI, DAAM1, G2E3, ATXN1L, AFF4, MYCN, SLC44A5, PPP2R5A, KLHDC10, SECISBP2L, CTNND2, JARID2, SEC23IP, JADE1, MAP3K1, LMBR1, MSL2, SLC2A13, NOTUM, WEE1, TMEM255A, TRIOBP, MLLT3, PKP4, MBLAC2,
ELL2, DLL1, ERI1, SGSM2, ARL5B, NUMB, JAG1, CDS1, ESR1, TFCP2L1, ZNF711, SLC45A3, GPC6, FILIP1L, BBX, PRKAR1A, MICU3, METAP1, PHF19, NAV3, STXBP3, BOC, LRRC4C, PACS1, ALDH1A1,
FAM228B, TMED5, PPP1R11, MIER3, ERC1, SYT1, PBRM1, SERPINB2, STX1A, DICER1, RIMKLB, IL6R, ZBTB47, JAZF1, PTPN4, CPD, PIP4P2, COXFA4, SOCS5, PPFIA1, SOCS2, CASC3, NOTCH1, NDUFS1, CDK19,
UBXN7, PRKG1, ZMYM4, TGFBR2, ZFHX4, HNF1A, FKBP1B, ZNF367, FRS2, VAMP2, STOX2, NFAT5, EHF, ACBD3, PNOC, ZNRF3, CASQ2, NECAB1, SNX2, SYNPR, IKZF5, PELI1, PAN3, NMB, FGD6,
TMEM161B, UNC5C, RCN2, TSPAN14, FGF18, GADD45B, AMOT, LEF1, ACSM5, PPP1R3B, VAT1, BCORL1, PRDM1, CDKN2AIP, SLC25A36, LGR4, NKD1, HMBOX1, DPY19L3, CDK6, UBR5, RNF2, GOLGA7, CEP97, ATE1,
FAT4, FRY, MNDA, GARRE1, USPL1, SSH3, MTCL2, TFDP3, RAP1A, CEMIP2, IRAK1, FLOT2, KPNA6, GMFB, MED1, IRF2BP2, PSMD2, MKX, TSHR, ZNF282, MGAT4A, CHD1, CALM2, RAB43, DCAF12,
CACNB3, ANKRD13C, PLCB1, PRDM6, TOX, CLOCK, ASIC2, RICTOR, MLLT1, FBXO33, PDGFRA, TRIM26, AQP8, FAM76A, RBFOX1, ASPN, DMXL1, MINDY2, KAT2B, AKAP5, ARHGAP24, ARID2, GOLPH3L, TLE4, KLF3,
AMIGO1, UNC13C, TNRC18, CSNK1G3, PCSK6, PPARGC1B, SGPP1, STRN3, ZNF644, TLE3, HYCC2, GPR137B, CNOT9, ITCH, NCEH1, PITPNC1, AP1S2, SATB1, CUEDC1, DCC, OSBPL11, AASDHPPT, HIF1A, RHBDD1, LIMD1,
RORC, EML5, BSDC1, ARPP19, FOXJ3, ETS1, APPL1, GIGYF1, PATJ, HIVEP1, PRICKLE1, PLK3, NAB2, SERPINE2, SLC37A4, RAB3IP, RRAS, B3GALT2, EIF4G2, DNAJC27, ATP8A1, SHISA2, ARHGAP26, CCNE2, SENP5,
HIPK3, CCDC126, ITM2B, SMAD2

Study: PMC8408228
